# clathrin vesicle coat

Organism: Homo sapiens
Source: Harmonizome dataset COMPARTMENTS Text-mining Protein Localization Evidence Scores
Set type: cellular component
Association: protein-cellular component associations from automated text-mining of biomedical literature
Measurement: association by text-mining

A clathrin coat found on a vesicle. (Gene Ontology, GO_0030125)

Genes (215):
MYO1G AKAP13 ARHGAP45 HAS1 KRT38 HLA-A KRT37 AP1M2 KRT36 SNAP91 AP2M1 AP2B1 ADORA3 DNAJC6 ARHGAP23 HLA-C ARHGAP20 ARHGAP25 ARHGAP12 ARHGAP19 UGT2B17 STON2 ARHGAP22 SUPT20H ARHGAP9
ATP6AP1 SRGAP1 ARHGAP6 ARHGAP26 GMIP A2M CORO7 MGAM HIP1 RCAN1 NAV2 TF CHN1 ARHGAP27 ST8SIA5 ABCA7 AP1G1 GAK SRGAP3 ARHGAP15 EPS15 ARHGAP24 EPN1 ARHGAP17 IGLV1-50
ARHGAP5 RHOU TFAP2A DHX9 TGOLN2 AAK1 ARHGAP4 HAL HSPA8 PIK3R1 PIK3R2 MAFG HBA1 AMPH HBA2 AP1B1 CST3 ARF1 ARHGAP10 MIDN CD4 STARD8 CHN2 PGRMC1 TRAC
DAB2 ARHGAP21 ABCB11 DHX36 LDLRAP1 SLC9B2 CSTA ST8SIA6 RACGAP1 TFRC CERS2 RABEP1 KRT32 SCNN1G KRT35 NECAP1 KIF13A SYNJ1 GLB1 GSTA2 HSPA4 PDGFB GSTM1 TXNDC17 ARHGAP18
SIGLEC7 LY9 DDX56 PRB3 ERVW-1 PDCD6IP UTY AP1AR ADORA2B MAFF FURIN SPAM1 GSTA3 GSTA4 SYNRG GSTA1 GCM2 TSPAN7 ST8SIA4 ULBP2 KRT75 RD3 SLC6A4 HPCA BOLL
BCL2A1 RAP2B ADRB2 MAF HYAL1 SLC2A8 NTS SAR1A ARF3 ARRB1 SOS1 RAB1B KRT31 STX6 DDX1 CTSH PIP5K1C SLC2A12 NTSR1 CDK20 AP1M1 PIP4K2A DVL2 ALB HLA-B
PPAN PER2 CD207 CDKN2A PIGR PCLO TECR NEUROG1 GSAP GADD45A RTN1 ARHGAP1 HLA-DQB1 MAFB IGHV3-30 CTSB ST8SIA2 IL2 TFIP11 IL2RA C19orf48P RPS13 HGS ITGA2 CABIN1
SPINT1 CD80 KRT83 NDN HLA-DRB1 CAT GLA DRD3 OSGEP DRD4 CYP1A2 ARF4 ARF5 HPD GGA3 CTSL GP2 NT5C1A DDIT3 KCNJ4 GCDH PICALM TARP FYB1 IL4R
CD19 HIP1R SLPI PER3 FIG4 ARF6 M6PR SH2D1A PCSK6 MSMB C4A HCFC1 SORL1 AMPD2 KCNJ3
